Organism: Homo sapiens
Source: Enrichr library GWAS Catalog 2025
Set type: genes mapped to variants associated with a trait
Resource: https://www.ebi.ac.uk/gwas

Genes (11):
ADGRF1, ADGRF5, CYP2C18, CYP2C19, GRAMD2B, HELLS, MED4, NUDT15, SUCLA2, TBC1D12, TNFRSF21

Gene set: THIOPURINE-INDUCED ALOPECIA IN INFLAMMATORY BOWEL DISEASE
